Gene list: PMC9301135-DataSheet1.xlsx-up Matrisome Genes TF pert-Downregulated Matrisome Genes After Longevity TF Pertrubation
Species: Homo sapiens
Database: Enrichr library Rummagene signatures
Study: PMC9301135
Set type: gene sets mined from supplementary tables of open-access papers
Resource: https://rummagene.com/

Labelled up (13):
PRSS3P2, CILP, ANXA5, IGFBP4, PRSS2, INHA, LEFTY2, COL1A2, PDGFA, PRSS3, SERPINE1, COL15A1, PRSS1
